Gene set: SNU620
Species: Homo sapiens
Database: Harmonizome dataset CCLE Cell Line Gene Mutation Profiles
Description: Human gastric cancer cell line. (BRENDA Tissue and Enzyme Source Ontology, BTO_0005171)
Set type: cell line
Association: gene-cell line associations by mutation of gene in cell line
Measurement: gene mutation by hybrid capture sequencing

Genes (86):
AAK1 ADAM28 ADGRG4 AKAP12 AKAP9 ALPK1 ALS2 ASPH ATP11A ATR AURKC CCND3 CCR5 CDK11B CEP43 CHD8 CIT CLTCL1 CSF3R CTBP2 CTSS CYP2B6 DACH1 DGKB DYRK1A
EGF ELK1 ERCC6 ETV1 EXT1 FANCC FBLN5 FLI1 FN1 GAK GPR183 GRIA3 HDAC6 HECW1 HIF1A ILK ITPR2 KAT6B KDM5A LATS1 LIFR LRP1B LRRC2 MAML3 MAP2K1
MAP3K1 MAPK6 MTMR11 MYCL MYLK NCAM1 NCOA2 NEK3 NFIA NR1H2 NUP153 PAK6 PAX3 PDE4DIP PIK3C2A PIK3C2B PKN2 PLK2 PRKDC PSIP1 PTPN22 RECQL4 RIMS2 RPN1 SETDB1
SORL1 STAT1 STK31 TAF1L TIE1 TLK1 TP63 TSHR TTBK1 TTN VEGFC
